GO term: L-serine transport
Species: Drosophila melanogaster
Database: Gene Ontology annotations
Description: The directed movement of L-serine, the L-enantiomer of 2-amino-3-hydroxypropanoic acid, into, out of or within a cell, or between cells, by means of some agent such as a transporter or pore.
Identifier: GO:0015825
Parent terms: is a L-amino acid transport; is a serine transport
Aspect: biological process
Evidence codes: IEA electronic annotation

Genes annotated directly (2):
- Sfxn1-3 (Sideroflexin 1/3): involved in, IEA
- Sfxn2 (Sideroflexin 2): involved in, IEA
